# Heart muscle - Macrophages (cell type enriched in tissue)

Organism: Homo sapiens
Source: Human Protein Atlas

Genes (223):
AATF, ADORA3, AGFG1, AIF1, ALG3, ALOX5AP, AOX1, APBB1IP, ARHGAP30, ARHGAP45, ARL11, ARRB2, ASS1, ATP1A1, BCAT1, BRMS1, C11orf52, C1orf162, C1QA, C1QB, C1QC, C3AR1, C4B, C5AR1, CARD9,
CCDC18, CCL13, CCL18, CCL23, CCR1, CD14, CD163, CD180, CD209, CD300C, CD33, CD53, CD68, CD86, CDCP1, CDKN2D, CERS2, CHST3, CLEC10A, CLEC4G, CNIH4, CORO1A, CPM, CRYBB1, CSF1R,
CTSB, CYBB, CYP2S1, DDRGK1, DHRS13, DOCK2, DOK2, DPP3, EBI3, EDEM2, EEF1AKMT4, EMB, EVI2B, F13A1, FAM20A, FBP1, FCER1G, FCGBP, FCGR1A, FCGR2A, FCGR3A, FERMT3, FGD2, FGF7, FMN1,
FOLR2, FPR3, G6PD, GALK1, GGT5, GNA15, GOSR2, GPR34, GPX1, GRINA, GSDMA, HAVCR2, HCK, HCLS1, HM13, HMOX1, HPSE, HSP90B1, HTATIP2, HYOU1, IFI30, IGFLR1, IGSF21, IL10, IL12RB2,
IL2RA, IMPDH1, IRAK1, IRF5, IRF8, ITGAM, ITGB2, JADE1, JAGN1, KCNK3, KCNS2, KIAA0930, KICS2, KLHL8, KYNU, LAIR1, LAPTM5, LCP1, LDHA, LILRB4, LILRB5, LRP10, LRRC25, LYVE1, MAFB,
MARCO, MERTK, MPEG1, MRC1, MS4A4A, MS4A6A, MS4A7, MSR1, NANP, NCKAP1L, NLRP3, NOP14, ORMDL2, PAICS, PCK2, PDCD11, PGD, PIK3AP1, PIK3R5, PLEK, PLIN3, PPARG, PRR13, PRSS36, PSTPIP1,
PTAFR, PTGER2, PTK2B, PTPRO, RAB39A, RBM47, RNASE2, RNASE6, RPN1, RPN2, SACK1G, SAMHD1, SASH3, SCAMP2, SCIMP, SDF2L1, SELPLG, SERPINA3, SERPINF2, SIGLEC1, SIGLEC10, SIGLEC16, SIGLEC7, SIGLEC9, SIRPB2,
SLA, SLAMF8, SLC35F6, SLC36A4, SLC38A12, SLC7A7, SMAP2, SPI1, SPINT2, SPP1, SRD5A3, SRPX, ST14, STAB1, STXBP2, SYK, TBXAS1, TFEC, TGFBR2, TIPE2, TLR8, TMBIM1, TMED5, TMEM150B, TMEM236,
TMEM45A, TMIGD3, TPST2, TRAF7, TRIM14, TTC39C, TTPAL, TXNDC12, TXNL4B, TYROBP, VAMP8, VARS1, VAV1, VSIG4, WAS, WDR81, XBP1, XRN2, YBX3, YIPF1, ZDHHC13, ZNF468, ZNF845
